intestinal absorption (GO:0050892)
Rattus norvegicus, miEAA, GO Annotations indirect mature

microRNAs (3):
- rno-miR-455-5p
- rno-miR-125a-5p
- rno-miR-125a-3p
